# placental site trophoblastic tumor

Organism: Xenopus tropicalis
Source: Alliance of Genome Resources disease annotations
Evidence codes: IEA electronic annotation

A choriocarcinoma that is characterized by low beta-hCG levels and arises from neoplastic transformation of intermediate trophoblastic cells.

Associated genes (1):
- gpc3 (glypican 3): marker via orthology, IEA based on GPC3 (Hsa)

Identifier: DOID:3596
Synonyms: placental-site gestational trophoblastic neoplasm; placental-site trophoblastic tumors; placental site trophoblastic tumour; placental trophoblastic tumor; placental trophoblastic tumors
Parent terms: is a choriocarcinoma
